Organism: Candida dubliniensis CD36
Source: Gene Ontology annotations
Aspect: molecular function
Evidence codes: ISM sequence model

Genes annotated directly (5):
- tT(AGU)3: enables, ISM PMID:9023104
- tT(AGU)5: enables, ISM PMID:9023104
- tT(AGU)2: enables, ISM PMID:9023104
- tT(AGU)4: enables, ISM PMID:9023104
- tT(AGU)1: enables, ISM PMID:9023104

GO term: ACU codon-amino acid adaptor activity
A triplet codon-amino acid adaptor activity that recognizes an ACU codon.
Identifier: GO:0033437
Synonyms: ACT codon-amino acid adaptor activity
Parent terms: is a triplet codon-amino acid adaptor activity
